Organism: Homo sapiens
Source: Gene Ontology annotations
Aspect: molecular function
Further genes annotated only to more specific terms: 314
Evidence codes: IBA biological aspect of ancestor; IDA direct assay; IEA electronic annotation; IPI physical interaction; ISS sequence or structural similarity; TAS traceable author statement

Genes annotated directly (139):
- BCL11A: enables, IPI with BCL6 PMID:16704730
- BCL2 (BCL2 apoptosis regulator): enables, IPI with TP53 PMID:16443602
- BCL3 (BCL3 transcription coactivator): enables, IPI with RELA PMID:11387332; IPI with NFKB1 PMID:16108830; IPI with NFKB2 PMID:16108830; IPI with NFKB1 PMID:16306601; 3 more
- BCL6 (BCL6 transcription repressor): enables, IPI with BCL11A PMID:16704730
- BCOR (BCL6 corepressor): enables, IPI with BCL6 PMID:10898795
- BMAL1 (basic helix-loop-helix ARNT like 1): enables, IPI with PASD1 PMID:25936801
- CARM1 (coactivator associated arginine methyltransferase 1): enables, IPI with FXR1 PMID:15471871
- CCNT1 (cyclin T1): enables, IPI with UniProtKB:P04608 PMID:25116364
- CEBPG (CCAAT enhancer binding protein gamma): enables, IDA PMID:7665092
- CENPF (centromere protein F): enables, IPI with ATF4 PMID:15677469
- CGGBP1 (CGG triplet repeat binding protein 1): enables, IPI with CTCF PMID:31547883
- CHCHD2 (coiled-coil-helix-coiled-coil-helix domain containing 2): enables, IDA PMID:23303788
- CIITA (class II major histocompatibility complex transactivator): enables, IPI with TAF9 PMID:9171108
- CNOT7 (CCR4-NOT transcription complex subunit 7): enables, IPI with STAT1 (occurs in cytoplasm) PMID:23386060
- CREBBP (CREB binding lysine acetyltransferase): enables, IPI with HNF1B PMID:15509593; IPI with MYC PMID:15674325
- CTBP1 (C-terminal binding protein 1): enables, IPI with UniProtKB:Q5W1J5 PMID:16609867; IPI with HDGF PMID:19162039; IBA
- CTBP2 (C-terminal binding protein 2): enables, IBA
- CTNNB1 (catenin beta 1): enables, IPI with LEF1 PMID:20123964; ISS (occurs in nucleus; occurs in embryonic stem cell; has input KLF4); IEA
- CXXC5 (CXXC finger protein 5): enables, IDA PMID:23303788
- DAZAP2 (DAZ associated protein 2): enables, IPI with UniProtKB:P27782 PMID:19304756; IPI with TCF7 PMID:19304756; IPI with TCF7L1 PMID:19304756; IPI with TCF7L2 PMID:19304756
- DDX20 (DEAD-box helicase 20): enables, IPI with UniProtKB:Q8R4Z4 PMID:12007404
- DGKQ (diacylglycerol kinase theta): enables, IPI with NR5A1 PMID:17664281
- DNAJA3 (DnaJ heat shock protein family (Hsp40) member A3): enables, IPI with STAT5B PMID:21106534
- E2F1: enables, IPI with TFDP1 PMID:16360038; IPI with UniProtKB:P05554 PMID:20176812
- EBF4: enables, IPI with STAT5A PMID:35939714
- EEF1D (eukaryotic translation elongation factor 1 delta): enables, IPI with NFE2L2 PMID:21597468
- EIF4E (eukaryotic translation initiation factor 4E): enables, IDA PMID:23814182
- EP300 (EP300 lysine acetyltransferase): enables, IPI with HIF1A PMID:15261140; IPI with EPAS1 PMID:15261140; IPI with MYC PMID:15674325; IPI with MEF2A PMID:20590529; 1 more
- FLNA (filamin A): enables, IPI with FOXC1 PMID:15684392
- FOXC1 (forkhead box C1): enables, IPI with PBX1 PMID:15684392
- FOXH1 (forkhead box H1): enables, IPI with UniProtKB:Q7T103 PMID:18922797
- FOXO4 (forkhead box O4): enables, IPI with SRF PMID:16054032; IPI with MYOCD PMID:16054032
- GATA6 (GATA binding protein 6): enables, IPI with SP1 PMID:14988427; IPI with HHEX PMID:15016828
- GRHL1: enables, IPI with GRHL2 PMID:35013237
- GRHL2: enables, IPI with GRHL1 PMID:35013237
- GTF2B: enables, IPI with FOXF2 PMID:9722567
- HCFC1 (host cell factor C1): enables, IPI with SP1 PMID:10976766; IPI with UniProtKB:P06492 PMID:9199328
- HDAC1 (histone deacetylase 1): enables, TAS PMID:12711221; IPI with HNF1B PMID:15509593; IPI with SFPQ PMID:16731528; IPI with NKX3-1 PMID:18974119; 3 more
- HDAC11 (histone deacetylase 11): enables, TAS PMID:12711221; IEA
- HDAC3 (histone deacetylase 3): enables, TAS PMID:12711221
- HDAC4 (histone deacetylase 4): enables, IPI with UniProtKB:Q8CFN5 PMID:10983972; IPI with NCOR1 PMID:11804585; IEA
- HDAC5 (histone deacetylase 5): enables, IPI with UniProtKB:Q61686 PMID:12242305; IEA
- HDAC7 (histone deacetylase 7): enables, IPI with FOXP3 PMID:17360565; IPI with MEF2A PMID:20590529; IEA
- HDAC8 (histone deacetylase 8): enables, TAS PMID:12711221
- HDAC9 (histone deacetylase 9): enables, IPI with MEF2A PMID:10748098; IDA PMID:12590135; IPI with FOXP3 PMID:17360565; ISS; 1 more
- HHEX (hematopoietically expressed homeobox): enables, IPI with GATA2 PMID:15016828; IPI with GATA3 PMID:15016828; IPI with GATA6 PMID:15016828; IDA PMID:15187083
- HMGB1 (high mobility group box 1): enables, IPI with RB1 PMID:19223331
- HOXA7 (homeobox A7): enables, IPI with PBX2 PMID:18973687
- HOXC13 (homeobox C13): enables, IPI with SPI1 PMID:27506447
- INTS13 (integrator complex subunit 13): enables, IDA (has input ZNF655) PMID:38823386; IDA (has input ZNF609) PMID:38906142; IDA (has input ZNF655) PMID:38906142
- KAT2A (lysine acetyltransferase 2A): enables, IPI with UniProtKB:P28033 PMID:17301242
- KAT2B (lysine acetyltransferase 2B): enables, IPI with HNF1B PMID:15509593; IPI with UniProtKB:P28033 PMID:17301242; IPI with BCAS3 PMID:17505058
- KAT5 (lysine acetyltransferase 5): enables, IPI with FOXP3 PMID:17360565; IEA
- KAT6A (lysine acetyltransferase 6A): enables, IPI with RUNX1 PMID:11742995
- KDM1A (lysine demethylase 1A): enables, IDA PMID:20833138; IEA
- LDB1 (LIM domain binding 1): enables, IPI with PRDM1 PMID:32417234; IEA
- LYAR (Ly1 antibody reactive): enables, IPI with IRF3 (occurs in nucleus) PMID:31413131
- MAGEA2 (MAGE family member A2): enables, IDA PMID:16847267
- MAPK3 (mitogen-activated protein kinase 3): enables, IPI with EBF4 PMID:35939714
- MAVS (mitochondrial antiviral signaling protein): enables, IPI with IRF3 PMID:18818105
- MAX (MYC associated transcriptional regulator X): enables, IPI with MYC PMID:15674325
- MDFIC (MyoD family inhibitor domain containing): enables, IPI with LEF1 PMID:12192039
- MED1 (mediator complex subunit 1): enables, IPI with GATA6 PMID:19497978
- MEF2A (myocyte enhancer factor 2A): enables, IPI with MEF2D PMID:20590529; IEA
- MEF2C (myocyte enhancer factor 2C): enables, IPI with SMAD2 PMID:11160896
- MEF2D (myocyte enhancer factor 2D): enables, IPI with MEF2A PMID:20590529
- METTL23 (methyltransferase 23, arginine): enables, IPI with GABPA PMID:24501276
- MLXIPL (MLX interacting protein like): enables, IDA (occurs in chromatin; directly positively regulates DNA-binding transcription activator activity) PMID:21084751
- MT-RNR1 (mitochondrially encoded 12S RNA): enables, IPI with ATF1 PMID:29983246; IPI with NFE2L1 PMID:29983246; IPI with NFE2L2 PMID:29983246
- MYC: enables, IPI with YY1 PMID:15674325; IPI with MAX PMID:15674325; IPI with ZBTB17 PMID:19160485
- MYOCD (myocardin): enables, IPI with FOXO4 PMID:16054032; IPI with NKX2-5 PMID:19797053; IPI with NKX3-1 PMID:19797053
- NAAA (N-acylethanolamine acid amidase): enables, IPI with STAT5B PMID:21106534
- NBN (nibrin): enables, IPI with E2F1 PMID:11486038
- NEK6 (NIMA related kinase 6): enables, IPI with ATF4 PMID:20873783
- NFE4 (nuclear factor, erythroid 4): enables, IPI with TFCP2 PMID:11003662
- NFIA (nuclear factor I A): enables, IPI with FOXC1 PMID:15684392
- NFYB: enables, IPI with RB1 PMID:19223331
- NKX3-1 (NK3 homeobox 1): enables, IPI with SRF PMID:18296735; IPI with SP1 PMID:20716579; IEA
- NLK (nemo like kinase): enables, IPI with TCF7L2 PMID:16714285; IPI with ATF5 PMID:25512613
- NLRP3 (NLR family pyrin domain containing 3): enables, ISS; IBA
- NOC2L (NOC2 like nucleolar associated transcriptional repressor): enables, IDA PMID:16322561
- NPM1 (nucleophosmin 1): enables, IPI with ZBTB17 PMID:19160485
- NUCKS1 (nuclear casein kinase and cyclin dependent kinase substrate 1): enables, IPI with UniProtKB:P04608 PMID:25116364
- PARK7 (Parkinsonism associated deglycase): enables, IPI with SFPQ (occurs in neuroblast (sensu Vertebrata)) PMID:15790595; IPI with SFPQ PMID:16731528
- PARP10 (poly(ADP-ribose) polymerase family member 10): enables, IPI with MYC PMID:15674325
- PASD1 (PAS domain containing repressor 1): enables, IPI with BMAL1 PMID:25936801
- PBX1 (PBX homeobox 1): enables, IPI with FOXC1 PMID:15684392; IEA
- PBX2 (PBX homeobox 2): enables, IPI with HOXA7 PMID:18973687
- PBXIP1 (PBX homeobox interacting protein 1): enables, IPI with PBX1 PMID:10825160
- PITX2 (paired like homeodomain 2): enables, IPI with FOXC1 PMID:16449236
- PPARG (peroxisome proliferator activated receptor gamma): enables, IDA PMID:10622252
- PPARGC1A (PPARG coactivator 1 alpha): enables, TAS PMID:12588810
- PRDM16 (PR/SET domain 16): enables, IPI with UniProtKB:Q7TSH3 PMID:25578880
- PRDM5 (PR/SET domain 5): enables, IDA PMID:17636019
- PSIP1 (PC4 and SRSF1 interacting protein 1): enables, IDA PMID:9822615
- PSMC5 (proteasome 26S subunit, ATPase 5): enables, IPI with SP1 PMID:10816420
- PTMA (prothymosin alpha): enables, IPI with CREBBP PMID:11897665
- RB1 (RB transcriptional corepressor 1): enables, IPI with HMGB1 PMID:19223331; IPI with NFYB PMID:19223331; IEA
- RBFOX2 (RNA binding fox-1 homolog 2): enables, IDA (has input ESR1) PMID:11875103
- RBPJ (recombination signal binding protein for immunoglobulin kappa J region): enables, IPI with SDR16C5 PMID:16691198; IDA PMID:23303788
- RELA (RELA proto-oncogene, NF-kB subunit): enables, IPI with TLE5 PMID:10660609; IPI with TAF9 PMID:15489227; IPI with SPI1 (happens during defense response to tumor cell; part of negative regulation of non-canonical NF-kappaB signal transduction) PMID:28362429
- RPS3 (ribosomal protein S3): enables, IPI with UniProtKB:O09139 PMID:20605787
- RUNX1: enables, IPI with UniProtKB:P27577 PMID:9199349
- RUNX1T1 (RUNX1 partner transcriptional co-repressor 1): enables, IPI with ZBTB16 PMID:10688654
- SDR16C5 (short chain dehydrogenase/reductase family 16C member 5): enables, IPI with SP1 PMID:16691198
- SIRT1 (sirtuin 1): enables, IPI with UniProtKB:O35426-2 PMID:20955178; IPI with JUN PMID:23382074; IPI with JUND PMID:23382074; IPI with ATF7 PMID:23382074
- SIRT2 (sirtuin 2): enables, IPI with MYOD1 PMID:12887892; IPI with FOXO4 PMID:15126506
- SKI (SKI proto-oncogene): enables, IPI with GLI3 PMID:12435627
- SMAD2 (SMAD family member 2): enables, IPI with MEF2A PMID:11160896; IPI with FOXH1 PMID:9702198; IEA
- SMAD3 (SMAD family member 3): enables, IPI with FOXH1 (occurs in embryonic stem cell) PMID:21828274
- SMARCD3 (SWI/SNF related BAF chromatin remodeling complex subunit D3): enables, IPI with SREBF1 PMID:14701856; IPI with PBX1 PMID:14701856
- SOST (sclerostin): enables, IDA PMID:17696759
- SPI1 (Spi-1 proto-oncogene): enables, IPI with HOXC13 PMID:27506447; ISS; IEA
- SRF (serum response factor): enables, IPI with FOXO4 PMID:16054032; IPI with UniProtKB:P97436 PMID:18296735; IPI with NKX3-1 PMID:18296735
- SRY (sex determining region Y): enables, IPI with UniProtKB:F1LMV3 PMID:16582099; IPI with UniProtKB:P05554 PMID:16582099; IPI with SP1 PMID:16582099; IPI with UniProtKB:P17325 PMID:16582099; 7 more
- STAT3 (signal transducer and activator of transcription 3): enables, IPI with CEBPA PMID:15664994; IEA
- STAT5A (signal transducer and activator of transcription 5A): enables, IPI with EBF4 PMID:35939714
- TAF12 (TATA-box binding protein associated factor 12): enables, IDA PMID:17264123; IPI with ATF7 PMID:17264123
- TAF7 (TATA-box binding protein associated factor 7): enables, IPI with HSF1 PMID:11005381; IPI with JUN PMID:12676957; IPI with SP1 PMID:7824954
- TAF9 (TATA-box binding protein associated factor 9): enables, IPI with UniProtKB:P46099 PMID:19251649; IPI with CIITA PMID:9171108
- TBP (TATA-box binding protein): enables, IPI with HSF1 PMID:11005381; IPI with JUN PMID:12676957; IPI with YEATS2 PMID:18838386; IPI with FOXF2 PMID:9722567
- TCF12: enables, IPI with FOXH1 (occurs in embryonic stem cell; occurs in endoderm) PMID:21828274
- TCF3: enables, IPI with TCF21 PMID:12493738; IPI with FIGLA PMID:15044608; IPI with FOXH1 (occurs in embryonic stem cell; occurs in endoderm) PMID:21828274; IPI with UniProtKB:P10085 PMID:2503252
- TCP10L (t-complex 10 like): enables, IDA PMID:15469726
- TFDP1: enables, IPI with E2F1 PMID:16360038; IPI with E2F2 PMID:16360038; IPI with E2F5 PMID:16360038; IPI with UniProtKB:P05554 PMID:20176812
- TFDP3: enables, IPI with E2F3 PMID:17062573; IPI with E2F1 PMID:17062573; IPI with E2F5 PMID:17062573; IPI with E2F4 PMID:17062573
- TLE1 (TLE family member 1, transcriptional corepressor): enables, IPI with UniProtKB:Q04666 PMID:8687460
- TP73 (tumor protein p73): enables, IPI with UniProtKB:P17208 PMID:18421303
- TWIST1: enables, IPI with HOXA5 PMID:15545268
- TXLNG (taxilin gamma): enables, IPI with ATF4 PMID:15911876
- VHL (von Hippel-Lindau tumor suppressor): enables, IPI with HIF1A PMID:11641274; IPI with HIF1A PMID:28425505
- YAP1 (Yes1 associated transcriptional regulator): enables, IPI with TEAD1 PMID:20123905
- YWHAZ (tyrosine 3-monooxygenase/tryptophan 5-monooxygenase activation protein zeta): enables, IPI with FOXO4 PMID:16114898
- YY1: enables, IPI with MYC PMID:15674325
- ZBTB17 (zinc finger and BTB domain containing 17): enables, IPI with MYC PMID:19160485
- ZBTB49 (zinc finger and BTB domain containing 49): enables, IDA PMID:25245946
- ZBTB7A (zinc finger and BTB domain containing 7A): enables, IPI with SP1 PMID:12004059
- ZMYND8 (zinc finger MYND-type containing 8): enables, ISS
- ZNF653 (zinc finger protein 653): enables, IPI with UniProtKB:Q04752 PMID:12920234

Genes annotated directly: enables, IEA (29):
XPO1, TRIM6, GATA4, TLE4, PIAS1, CEBPB, RAD21, ZNF703, CRY1, CEBPA, SATB1, ATF4, ATOH8, HMGB2, SYVN1, SOX10, KAT8, ZNF516, SOX8, GMNN, MAP3K7, WFS1, CHD4, PER1, PPARA,
DHX33, TBX2, RFC1, MTA2

Genes annotated directly: enables, ISS; IEA (5):
CBX5 LMO4 PURA PURB SRI

GO term: DNA-binding transcription factor binding
Binding to a DNA-binding transcription factor, a protein that interacts with a specific DNA sequence (sometimes referred to as a motif) within the regulatory region of a gene to modulate transcription.
Identifier: GO:0140297
Parent terms: is a transcription factor binding
Child terms with annotated genes: cAMP response element binding protein binding (10); bHLH transcription factor binding (31); RNA polymerase II-specific DNA-binding transcription factor binding (350)
